Organism: Homo sapiens
Source: Enrichr library Rummagene kinases
Set type: gene sets mined from supplementary tables of open-access papers
Resource: https://rummagene.com/

Genes (42):
ATF1, SH2B3, HGF, MAP3K1, INHBA, ZBTB20, SMC1A, PIK3R2, DUSP4, PBRM1, RAD51, MEN1, DDIT3, TRAF3, PTEN, MSH6, PPP6C, IDH1, KDM5C, SPOP, GNAS, BRCA2, NUP93, FH, STAT4,
ERCC2, KRAS, U2AF1, CHD5, RRAS, EPCAM, NBN, NKX2-1, AR, CCND2, BCL2, RET, TET2, FGF10, FUS, CDK6, CRKL

Set: PMC9514991-41379 2022 1090 MOESM1 ESM.docx-0-ABL1 ABL1
Study: PMC9514991
